exudative vitreoretinopathy 6
Homo sapiens, GenCC gene-disease validity submissions

Identifier: MONDO:0014652

Genes (1):
- ZNF408 (zinc finger protein 408): limited (autosomal dominant, Ambry Genetics); strong (autosomal dominant, Labcorp Genetics (formerly Invitae)) PMID:23716654 PMID:25711638; strong (autosomal dominant, G2P) PMID:23716654 PMID:25711638; strong (autosomal dominant, PanelApp Australia) PMID:23716654 PMID:25882705
